Organism: Homo sapiens
Source: HumanCyc, ConsensusPathDB

Genes (2):
AMD1, SMS

Pathway: spermine biosynthesis
